GlyGen Glycosylated Proteins
Organism: Homo sapiens
Source: Harmonizome
Proteins glycosylated by saccharide ligands from glycosylation site citations

G10651WD: F9
G04483SK: PSAP
G94120DZ: IGHM, ITIH4
G18589KA: SERPING1
G35599NO: CD4
G57565TQ: UMOD
G33567AB: PTK7, VWF
G96095QD: KLK3, PTGDS
G08939IS: F3
G98205FV: SIGLEC5, SIGLEC7, SIGLEC8
G17336WC: LTBP1
G69861RB: SLCO1B3
G03275SD: NAGA
G69233PF: MUC2
G50903RY: KLK3
G12604EW: ITGA5
G07133YY: CEL
G97968CT: KNG1, ORM1
G07493GF: KLK6
G16208YZ: EPO
G04328BO: ORM2
G67303LF: PTGDS
G68969GZ: KLK6
G07337US: EGFR
G09176OA: EPO
G55396DW: VWF
G76675AB: CEL, F3, PAEP, PLG
G23092XT: UMOD
G92709EO: EPO
G25379SA: EPO, IGHE, ITIH3, KLK1, LAMP2, UMOD
